microRNA set: MIR3150B
Species: Homo sapiens
Database: miEAA, NPInter precursor

microRNAs (2):
hsa-mir-29c, hsa-mir-421
